Gene list: Otosclerosis familial
Species: Homo sapiens
Database: Enrichr library Rare Diseases GeneRIF Gene Lists
Set type: genes associated with a disease
Resource: https://www.ncbi.nlm.nih.gov/gene/about-generif

Genes (18):
OTSC1, RELN, AGT, BMP4, OTSC5, NOG, TRPM3, SERPINF1, TGFB1, ACE, COL1A1, KLF9, OTSC3, BMP2, OTSC2, OTSC7, TJP2, OTSC4
